Organism: Saccharomyces cerevisiae
Source: TFLink, small- and large-scale evidence

Targets (1):
YOX1

Transcription factor: LSM1 (Lsm1p)
